Disease: Infantile Hypotonia with Psychomotor Retardation and Characteristic Facies
Species: Rattus norvegicus
Database: Rat Genome Database disease ontology annotations
Identifier: DOID:9006603
Parent terms: is a Infantile Hypotonia with Psychomotor Retardation; is a Facies
Child terms with annotated genes: infantile hypotonia with psychomotor retardation and characteristic facies-3 (1); Infantile Hypotonia with Psychomotor Retardation and Characteristic Facies 2 (1); Infantile Hypotonia with Psychomotor Retardation and Characteristic Facies 1 (2)
Evidence codes: ISO sequence orthology

Genes annotated directly (2):
- Unc80 (unc-80 subunit of NALCN channel complex): ISO from ClinVar PMID:24033266
- Nalcn (sodium leak channel, non-selective): ISO from ClinVar PMID:25741868

Further genes annotated to more specific terms (1):
Tbck
